# mir-450

Organism: Sus scrofa
Source: miEAA, miRBase Family precursor

microRNAs (3):
- ssc-mir-450a
- ssc-mir-450b
- ssc-mir-450c
